# lesion of sciatic nerve

Organism: Rattus norvegicus
Source: Alliance of Genome Resources disease annotations
Evidence codes: IEP expression pattern

Associated genes (6):
- Bag1 (BAG cochaperone 1): marker, IEP PMID:23108487
- Ca3 (carbonic anhydrase 3): marker, IEP PMID:7969243
- Rgs3 (regulator of G-protein signaling 3): marker, IEP PMID:14550772
- Rgs4 (regulator of G-protein signaling 4): marker, IEP PMID:14550772
- Sox2 (SRY-box transcription factor 2): marker, IEP PMID:32029747
- Src (SRC proto-oncogene, non-receptor tyrosine kinase): marker, IEP PMID:12655602

Further genes annotated to more specific terms (130):
Casp7, Il1rn, Nf1, Lamp2, Rangap1, Gfra3, Bdnf, Mag, Ngfr, Dbn1, Ranbp1, Crlf2, Mmp9, Cers2, Pdgfra, Nos1ap, Cacna1h, Jak1, Nrg1, Bdkrb1, Il6, Pmp22, Lrp1, Snw1, Hmgb1,
Cacna1d, Map2, Hsd3b1, Cav1, Mc4r, Gsk3b, Fto, Grin2b, Fas, Gdnf, Hgf, Mir222, Tnfrsf1a, Kars1, Kcnj8, Tnf, Myh4, Fubp1, Agt, Scn10a, Mpz, Nlgn2, Mir221, Crh, Elavl4,
Timp3, Sigmar1, Mir182, Oprm1, Capn1, Nfkbia, Rpsa, Cdkn1b, Hmox1, Pdgfrb, Ppargc1a, Mir96, Fgfr1, Rchy1, Tlr4, Kcnj11, Jun, Tnfrsf1b, Bloc1s2, Casp12, Akap12, Gch1, Cacna1i, Grin1, Slc17a7,
Nefh, C3, Cx3cr1, Mir21, Ran, Il10, Casp8, Plat, Ccl5, Jam3, Oprl1, Il6r, Cnr2, Slc17a8, Ptn, Pcna, Icam1, Nlgn3, Ccl2, Mtor, Ptafr, Serpinf1, Gpx3, Cyp11a1, Cyp17a1,
Nmnat1, Plau, Reg3b, Nefm, Creb1, Bdkrb2, Apoa1, Rgma, Casp3, Amigo3, Gfra1, Abcc8, Abcc9, Capn2, Nefl, Tslp, Nts, Cat, Sod1, Crcp, Hrh3, Il1b, Kcnc4, Gc, Pcsk5,
Mir381, Apoe, Trpv1, Qars1, Serpine1

Identifier: DOID:12528
Synonyms: sciatic nerve lesion; sciatic nerve lesions
Parent terms: is a mononeuritis of lower limb
Child terms with annotated genes: sciatic neuropathy (130)
